AP-1 adaptor complex
Dictyostelium discoideum, Gene Ontology annotations

A heterotetrameric AP-type membrane coat adaptor complex that consists of beta1, gamma, mu1 and sigma1 subunits and links clathrin to the membrane surface of a vesicle; vesicles with AP-1-containing coats are normally found primarily in the trans-Golgi network. In at least humans, the AP-1 complex can be heterogeneric due to the existence of multiple subunit isoforms encoded by different genes (gamma1 and gamma2, mu1A and mu1B, and sigma1A, sigma1B and sigma1C).

Identifier: GO:0030121
Synonyms: HA1; HA1 clathrin adaptor
Parent terms: is a clathrin adaptor complex; part of clathrin coat of trans-Golgi network vesicle
Aspect: cellular component
Evidence codes: IBA biological aspect of ancestor; IDA direct assay; IEA electronic annotation

Genes annotated directly (5):
- ap1s1 (adapter-related protein complex 1 sigma 1B subunit): part of, IEA
- ap1g1 (AP-1 complex gamma 1 subunit): part of, IDA PMID:12802059; IEA; IBA
- ap1s2 (sigma adaptin): part of, IEA
- apm1 (clathrin-adaptor medium chain AP-1): part of, IDA PMID:12802059; IBA
- ap1b1 (adaptor-related protein complex 1, beta 1 subunit): part of, IDA PMID:22050483; IBA
